Organism: Rattus norvegicus
Source: miEAA, GO Annotations indirect mature

microRNAs (1):
- rno-miR-128-3p

microRNA set: histone H2A-K119 monoubiquitination (GO:0036353)
